# hmgb1

Organism: Homo sapiens
Source: Harmonizome dataset GeneRIF Biological Term Annotations
Set type: biological term
Association: gene-biological term associations from literature-supported statements describing functions of genes
Measurement: association by literature curation

high mobility group box 1.  (NCBI Entrez Gene Database, 3146)

Genes (79):
- ABCB1 (ATP binding cassette subfamily B member 1)
- AGER (advanced glycosylation end-product specific receptor)
- AKT1 (AKT serine/threonine kinase 1)
- APP (amyloid beta precursor protein)
- BGN (biglycan)
- BIRC5 (baculoviral IAP repeat containing 5)
- CCL2 (C-C motif chemokine ligand 2)
- CCN2 (cellular communication network factor 2)
- CD14 (CD14 molecule)
- CDH5 (cadherin 5)
- CMA1 (chymase 1)
- CXCL12 (C-X-C motif chemokine ligand 12)
- CXCL8 (C-X-C motif chemokine ligand 8)
- CXCR4 (C-X-C motif chemokine receptor 4)
- DPP4 (dipeptidyl peptidase 4)
- F2RL1 (F2R like trypsin receptor 1)
- FOXP3 (forkhead box P3)
- GRIN1 (glutamate ionotropic receptor NMDA type subunit 1)
- HAVCR2 (hepatitis A virus cellular receptor 2)
- HMGB1 (high mobility group box 1)
- HMGB2 (high mobility group box 2)
- HOXA9 (homeobox A9)
- ICAM1 (intercellular adhesion molecule 1)
- IFNAR1 (interferon alpha and beta receptor subunit 1)
- IL10 (interleukin 10)
- IL18 (interleukin 18)
- IL1A (interleukin 1 alpha)
- IL1B (interleukin 1 beta)
- IL33 (interleukin 33)
- IL6 (interleukin 6)
- ITGA5 (integrin subunit alpha 5)
- ITGAV (integrin subunit alpha V)
- ITGB1 (integrin subunit beta 1)
- ITGB3 (integrin subunit beta 3)
- JUN (Jun proto-oncogene, AP-1 transcription factor subunit)
- MAP2K6 (mitogen-activated protein kinase kinase 6)
- MAPK1 (mitogen-activated protein kinase 1)
- MAPK14 (mitogen-activated protein kinase 14)
- MAPK3 (mitogen-activated protein kinase 3)
- MIA (MIA SH3 domain containing)
- MIR155 (microRNA 155)
- MIR218-1 (microRNA 218-1)
- MIR22 (microRNA 22)
- MIR221 (microRNA 221)
- MIR222 (microRNA 222)
- MIR34A (microRNA 34a)
- MLH1 (mutL homolog 1)
- MMP9 (matrix metallopeptidase 9)
- MUC8 (mucin 8)
- MYC (MYC proto-oncogene, bHLH transcription factor)
- NFKB1 (nuclear factor kappa B subunit 1)
- NLRP3 (NLR family pyrin domain containing 3)
- PAPPA (pappalysin 1)
- PMS2 (PMS1 homolog 2, mismatch repair system component)
- PRDX1 (peroxiredoxin 1)
- PRKCZ (protein kinase C zeta)
- RPA1 (replication protein A1)
- S100A12 (S100 calcium binding protein A12)
- S100A8 (S100 calcium binding protein A8)
- S100A9 (S100 calcium binding protein A9)
- S100B (S100 calcium binding protein B)
- SCRIB (scribble planar cell polarity protein)
- SELE (selectin E)
- SOD1 (superoxide dismutase 1)
- SOD2 (superoxide dismutase 2)
- SOD3 (superoxide dismutase 3)
- SPP1 (secreted phosphoprotein 1)
- THBD (thrombomodulin)
- TIAM1 (TIAM Rac1 associated GEF 1)
- TLR2 (toll like receptor 2)
- TLR4 (toll like receptor 4)
- TLR9 (toll like receptor 9)
- TNF (tumor necrosis factor)
- TNFRSF12A (TNF receptor superfamily member 12A)
- TNFSF12 (TNF superfamily member 12)
- TOP2A (DNA topoisomerase II alpha)
- TP53 (tumor protein p53)
- VEGFA (vascular endothelial growth factor A)
- VEGFC (vascular endothelial growth factor C)
